# type 4 melanocortin receptor binding

Organism: Mus musculus
Source: Gene Ontology annotations
Aspect: molecular function
Evidence codes: IBA biological aspect of ancestor; IDA direct assay; IEA electronic annotation; IPI physical interaction; ISO sequence orthology; ISS sequence or structural similarity

Binding to a type 4 melanocortin receptor.

Genes annotated directly (5):
- a (nonagouti): enables, IPI with Mc4r (has input Mc4r) PMID:9454589
- Mrap2 (melanocortin 2 receptor accessory protein 2): enables, IDA PMID:23869016; IBA; IEA; ISO
- Mrap (melanocortin 2 receptor accessory protein): enables, IBA; ISO
- Agrp (agouti related neuropeptide): enables, ISS
- Pomc (pro-opiomelanocortin-alpha): enables, IEA; ISO

Identifier: GO:0031782
Parent terms: is a melanocortin receptor binding
